Set: GOBP_REGULATION_OF_TRANSFORMING_GROWTH_FACTOR_BETA_PRODUCTION
Species: Mus musculus
Database: MSigDB 2026.2.Mm, GO biological process
Description: regulation of transforming growth factor beta production
Exact source: GO:0071634

Members (36):
Atf2, Atp6ap2, Bmpr1a, Cd200, Cd24a, Cd2ap, Cd46, Creb1, Cx3cl1, Fbln1, Fermt1, Fn1, Foxp3, Furin, Gata6, Hif1a, Ifnb1, Il13, Klf15, Laptm4b, Lrrc32, Lum, Met, Myb, Psg22,
Ptgs2, Serpinb7, Serpinf2, Smad3, Smad4, Tgfb2, Thbs1, Tsku, Tyrobp, Wnt11, Xcl1
